GO term: meiotic chromosome segregation
Species: Xenopus laevis
Database: Gene Ontology annotations
Description: The process in which genetic material, in the form of chromosomes, is organized into specific structures and then physically separated and apportioned to two or more sets during M phase of the meiotic cell cycle.
Identifier: GO:0045132
Parent terms: is a nuclear chromosome segregation; is a meiotic cell cycle process; part of meiotic nuclear division
Child terms with annotated genes: homologous chromosome segregation (6); meiotic spindle assembly (2)
Aspect: biological process
Evidence codes: IEA electronic annotation

Genes annotated directly (3):
- sgo1.L (shugoshin 1 L homeolog): acts upstream of or within, IEA
- sgo2.L (shugoshin 2 L homeolog): acts upstream of or within, IEA
- sgo2.S (shugoshin 2 S homeolog): acts upstream of or within, IEA

Further genes annotated to more specific terms (8):
ndc80.L, ndc80.S, bag6.L, syce2.L, c4h1orf146.L, bag6.S, hormad1.S, spata22.L
